Organism: Dictyostelium discoideum
Source: Gene Ontology annotations
Aspect: biological process
Evidence codes: IBA biological aspect of ancestor

Genes annotated directly (1):
- DDB_G0277347 (hypothetical protein): involved in, IBA

GO term: conversion of methionyl-tRNA to N-formyl-methionyl-tRNA
The modification process that results in the conversion of methionine charged on a tRNA(fMet) to N-formyl-methionine-tRNA(fMet).
Identifier: GO:0071951
Parent terms: is a charged-tRNA amino acid modification
